Organism: Mus musculus
Source: MSigDB 2026.2.Mm, GO molecular function

Members (12):
- Inmt (indolethylamine N-methyltransferase)
- Tpmt (thiopurine methyltransferase)
- Pcmt1 (protein-L-isoaspartate (D-aspartate) O-methyltransferase 1)
- Mtr (5-methyltetrahydrofolate-homocysteine methyltransferase)
- Dnmt3a (DNA methyltransferase 3A)
- Bhmt (betaine-homocysteine methyltransferase)
- Bhmt2 (betaine-homocysteine methyltransferase 2)
- Tmt1a (thiol methyltransferase 1A1)
- Kmt2a (lysine (K)-specific methyltransferase 2A)
- Tmt1b (thiol methyltransferase 1B)
- Tmt1a3 (thiol methyltransferase 1A3)
- Mgmt (O-6-methylguanine-DNA methyltransferase)

Gene set: GOMF_S_METHYLTRANSFERASE_ACTIVITY
S-methyltransferase activity
Exact source: GO:0008172
